Organism: Homo sapiens
Source: Harmonizome dataset TargetScan Predicted Nonconserved microRNA Targets
Set type: microRNA
Association: target gene-microRNA associations predicted using nonconserved miRNA seed sequences
Measurement: association by computational motif search

Genes (388):
TMEM170A, TSLIG1, FBXL4, DISC1, PPA1, DCK, RFPL4B, GPR85, SOX8, PEX12, KLRC4, ABCC4, HOXA2, PTPRC, MSTN, RBM25, RREB1, RAPGEF6, EIF5A2, SCNN1G, OR4C12, KBTBD6, ZNF248, AAGAB, POFUT3,
C3orf52, AK7, ADSS2, ARHGEF26, REDIC1, TTC14, FTMT, SPINK9, SCML1, GAB1, LTBP1, MFHAS1, FAS, MS4A2, ELANE, HEMGN, NEDD9, ANKRD10, RBBP6, KIF13A, NWD1, SHC4, ANKRD18A, OTUD4, HDX,
PIGC, USH2A, RASAL1, CD200, CENPA, ZNF107, PRLR, SCML2, PRSS35, ZDHHC13, PFKFB2, DSG2, SRPX, LETM1, DMP1, ELF1, UTP20, SORD, EFR3A, GIMAP8, ARL14EP, FAM114A2, SERPINB2, UNC50, STAMBP,
NCOA5, FAM204A, DDX18, CILK1, PPIL2, NR4A3, CFAP20DC, SLC26A7, MTFMT, RFT1, FLRT1, PPHLN1, MAML3, RDX, CDC7, SNRNP200, NPY1R, QSER1, WNT2B, PRDX3, PSMG1, LVRN, SUSD5, IFT81, TTLL1,
SIRT6, PCNX4, ZBED11, RAG1, MFF, SEZ6L, CDKAL1, SYS1, SLC39A12, SERF1A, SERF1B, COG6, PASK, SULT1E1, DFFB, PLSCR4, ADAMTSL5, WBP2NL, IL12RB1, RTP4, TMEM144, SLC16A12, FAM149B1, CD163, FGD2,
LRCH1, QPCT, PRPSAP2, FANCE, ZNF195, EOLA1, RBM46, TMEM200A, AKIRIN2, DEPDC5, RFX3, MUC17, MAN1A2, LEPROT, SMNDC1, PRKD3, TOX4, C4orf17, NMD3, THSD1, KLHL27, COL24A1, ZNF22, ZNF26, RGS18,
NANOG, BET1L, ORC1, ST8SIA1, BZW1, ZNF577, ZC3HAV1L, LRRC2, EIF2A, CDC42BPB, DTWD2, INSIG2, SAXO6, MACIR, GPI, DUSP10, CASP10, CANX, HARS2, SRD5A1, GASK1B, CYBRD1, SLC35F5, RALGAPA1, TMEM38B,
PTN, TLL2, ZNF493, IL6R, STXBP6, FGF9, ZNF566, AK9, ZNF277, TIMM50, APRG1, RAD1, PKIB, BAG5, DUSP1, PREPL, UBE2R2, SULF2, TTF2, MAPK9, KCNQ5, DIRC1, PTPRO, PTCH1, TMSB15B,
KCNIP4, CNTLN, NT5C3A, TBX22, THOC5, SDE2, WDR47, HNRNPM, C16orf46, LURAP1, SNX18, KLHL4, SH3D19, FYTTD1, EDNRA, PTGS1, SEC62, CD99, STXBP3, GINS1, PGRMC2, PABPC3, SRGN, ST6GALNAC3, MBL2,
ZBTB49, SLC11A2, CNOT7, FOXC1, SRP19, ARL1, CD109, FANCC, HIF3A, PRIM2, HNRNPL, CCN3, SEH1L, STARD4, CEP70, PTGFR, CTF1, H3-5, MIS18A, GPR37, RMDN1, PROM2, HSPA1B, BBIP1, GPR4,
PRKAR1A, UTS2B, EGF, PCDHB11, PTGER3, STRA6, CPSF6, COMMD5, ADAM18, CAAP1, PKN2, TMEM59, MARK1, ZNF28, SPRY3, TMEM38A, NCOA7, PARD3B, HEXIM1, P2RY2, ATF1, FZD6, PSPC1, CCT8, ZNF528,
SLITRK2, CEP85L, C1GALT1C1, ITPKB, TBC1D12, CPLANE1, UPB1, ZNF350, PEX26, KRTAP17-1, UMPS, HSBP1, THNSL1, CCDC51, PSPH, PRDX1, FAM220A, ZFC3H1, EFCAB5, LRRC7, SGPP1, HNRNPDL, TMEM107, PPP2CA, PRKCH,
ZNF860, TAF9B, THSD7B, UBE3B, COPS8, APBB2, LDHAL6A, ECM2, GPRC5A, CRPPA, BLK, MCPH1, TMEM87A, TRAF6, PCDHGA11, RNF213, EPAS1, MB21D2, ZNF761, TMEM132C, APOL6, CCSER1, BBOX1, MTERF2, THAP2,
CRIPTO, MRPL18, TGS1, TRAM1, MAN2C1, ARHGAP11A, KLHDC1, PCID2, C8orf34, CDC42EP3, NT5C1B, GK5, IRAK2, GPR37L1, RPL32, ZNF765, SOWAHA, HSD17B13, GCOM1, NR2C2AP, ERVMER34-1, PAQR5, CDC50B, HOXB9, BRWD1,
RASSF3, MAPK14, TRIM60, RNF150, FSAF1, PER3, APH1A, OLR1, EPB41L5, EFHC1, ACAD11, GAGE1, MAP2K6, FUNDC2, HPSE, ADAM10, COL19A1, MAN1A1, TOR1B, FBXO22, DNAJA2, TIGD6, DENND4C, THSD7A, SEPTIN14,
TMEM68, FBN2, PKP1, GLB1L3, TMEM33, NLRP3, MCM4, LEPR, TRMT9B, FCHO2, SPRTN, LAMP2, TRMT61B

Gene set: hsa-miR-1283
Link: http://www.targetscan.org/cgi-bin/targetscan/vert_70/targetscan.cgi?mirg=hsa-miR-1283
